Term: Cohen syndrome
Species: Homo sapiens
Database: DISEASES (Jensen lab), knowledge channel; confidence from 1 to 5
Description: A syndrome characterized by facial dysmorphism, microcephaly, truncal obesity, impaired intellectual development, progressive retinopathy, and intermittent congenital neutropenia that has material basis in homozygous or compound heterozygous mutation in the VPS13B gene on chromosome 8q22.2.
Identifier: DOID:0111590
Synonyms: CHS1; COH; COH1; hypotonia, obesity, and prominent incisors; Norio syndrome; obesity-hypotonia syndrome
Parent terms: is a autosomal recessive disease; is a intellectual disability; is a microcephaly; is a myopia; is a syndrome; is a Muscle Hypotonia; is a Developmental Disabilities; is a obesity

Genes annotated directly (1):
- VPS13B (vacuolar protein sorting 13 homolog B): confidence 5, MedlinePlus
